# mitotic spindle microtubule

Organism: Candida dubliniensis CD36
Source: Gene Ontology annotations
Aspect: cellular component
Evidence codes: IEA electronic annotation

Any microtubule that is part of a mitotic spindle; anchored at one spindle pole.

Genes annotated directly (2):
- CD36_34770 (uncharacterized protein): located in, IEA
- MAD2 (spindle checkpoint protein): located in, IEA

Further genes annotated to more specific terms (1):
- KAR3 (Kar3p)

Identifier: GO:1990498
Parent terms: is a spindle microtubule; part of mitotic spindle
Child terms with annotated genes: mitotic spindle polar microtubule (1)
